# inter-Golgi cisterna vesicle-mediated transport

Organism: Drosophila melanogaster
Source: Gene Ontology annotations
Aspect: biological process
Evidence codes: IBA biological aspect of ancestor; IMP mutant phenotype

The directed movement of substances from one Golgi cisterna to another, mediated by small transport vesicles.

Genes annotated directly (1):
- Gos28 (Golgi SNARE, 28 kDa): involved in, IMP PMID:25261468; IBA

Identifier: GO:0048219
Synonyms: inter-Golgi cisterna transport
Parent terms: is a intra-Golgi vesicle-mediated transport
